regulation of dense core granule exocytosis
Homo sapiens, Gene Ontology annotations

Any process that modulates the frequency, rate or extent of dense core granule exocytosis.

Identifier: GO:1905413
Synonyms: regulation of dense core vesicle exocytosis
Parent terms: is a regulation of calcium ion-dependent exocytosis
Regulates: regulates dense core granule exocytosis
Child terms with annotated genes: regulation of presynaptic dense core granule exocytosis (1); regulation of postsynaptic dense core vesicle exocytosis (1); positive regulation of dense core granule exocytosis (1)
Aspect: biological process
Evidence codes: IBA biological aspect of ancestor; IDA direct assay

Genes annotated directly (1):
- BAIAP3 (BAI1 associated protein 3): involved in, IDA PMID:28626000; IBA

Further genes annotated to more specific terms (2):
RAB3A, SYT4
